glutaric acidemia type 3
Homo sapiens, Rat Genome Database disease ontology annotations

A peroxisomal disease characterized by isolated accumulation of glutaric acid in the absence of other clinical phenotype that has material basis in homozygous or compound heterozygous mutation in the SUGCT gene on chromosome 7p14.1.

Identifier: DOID:0112246
Synonyms: GA3; GA III; glutaric aciduria 3; Glutaric Aciduria III; glutaric aciduria type 3; Glutaryl-CoA Oxidase Deficiency
Parent terms: is a autosomal recessive disease; is a Glutaric Aciduria; is a peroxisomal disease
Evidence codes: EXP inferred from experiment; IAGP association of genotype and phenotype; ISS sequence or structural similarity

Genes annotated directly (2):
- ETFA (electron transfer flavoprotein subunit alpha): IAGP from ClinVar PMID:31690835
- SUGCT (succinyl-CoA:glutarate-CoA transferase): EXP from CTD; IAGP from ClinVar; IAGP from OMIM; 5 more
